hematopoietic progenitor cell differentiation
Danio rerio, Gene Ontology annotations

The process in which precursor cell type acquires the specialized features of a hematopoietic progenitor cell, a class of cell types including myeloid progenitor cells and lymphoid progenitor cells.

Identifier: GO:0002244
Synonyms: haematopoietic progenitor cell differentiation; haemopoietic progenitor cell differentiation; hemopoietic progenitor cell differentiation
Parent terms: is a cell differentiation; part of hemopoiesis
Child terms with annotated genes: lymphoid progenitor cell differentiation (4); hematopoietic stem cell differentiation (38)
Aspect: biological process
Evidence codes: IBA biological aspect of ancestor; IEA electronic annotation; IGI genetic interaction; IMP mutant phenotype

Genes annotated directly (42):
- ak2 (adenylate kinase 2): acts upstream of or within, IMP PMID:26150473
- angptl2b (angiopoietin like 2b): acts upstream of or within, IGI with mycb, angptl1a PMID:25714926; IGI with angptl1a PMID:25714926
- armc6 (armadillo repeat containing 6): involved in, IBA
- arnt (aryl hydrocarbon receptor nuclear translocator): acts upstream of or within, IMP PMID:37039097
- ash2l (ash2 like, histone lysine methyltransferase complex subunit): acts upstream of or within, IMP PMID:24240475
- cbx6b (chromobox 6b): acts upstream of or within, IMP PMID:24240475
- cecr2 (CECR2 histone acetyl-lysine reader): acts upstream of or within, IMP PMID:24240475
- chd7 (chromodomain helicase DNA binding protein 7): acts upstream of or within, IMP PMID:24240475
- crebbpa (CREB binding lysine acetyltransferase a): acts upstream of or within, IMP PMID:24240475
- cxcl8a (C-X-C motif chemokine ligand 8a): acts upstream of or within, IMP PMID:25870200
- dlc (deltaC): acts upstream of or within, IGI with ZFIN:ZDB-GENO-100412-15, ZFIN:ZDB-MRPHLNO-070614-5 PMID:25230933
- dld (deltaD): acts upstream of or within, IGI with ZFIN:ZDB-MRPHLNO-070614-5, ZFIN:ZDB-MRPHLNO-081030-1 PMID:25230933
- g6pc3 (glucose-6-phosphatase catalytic subunit 3): acts upstream of or within, IGI with jun PMID:28642593; IGI with g6pc3 PMID:28642593; IGI with tgfb1b PMID:28642593; IMP PMID:28642593
- hdac1 (histone deacetylase 1): acts upstream of or within, IMP PMID:24240475
- hdac7a (histone deacetylase 7a): acts upstream of or within, IMP PMID:24240475
- hlx1 (H2.0 like homeo box 1): acts upstream of or within, IMP PMID:30082823
- jmjd1ca (jumonji domain containing 1Ca): acts upstream of or within, IMP PMID:24240475
- kdm2bb (lysine demethylase 2B b): acts upstream of or within, IMP PMID:24240475
- kita (KIT proto-oncogene, receptor tyrosine kinase a): involved in, IBA
- kitb (KIT proto-oncogene, receptor tyrosine kinase b): involved in, IBA
- mbd3b (methyl-CpG binding domain protein 3b): acts upstream of or within, IMP PMID:24240475
- mbd6 (methyl-CpG binding domain protein 6): acts upstream of or within, IMP PMID:24240475
- mfap4.2 (microfibril associated protein 4, tandem duplicate 2): acts upstream of or within, IMP PMID:32678226
- mib1 (MIB E3 ubiquitin protein ligase 1): acts upstream of or within, IGI with mycb PMID:25714926; IMP PMID:25714926
- myca (MYC proto-oncogene, bHLH transcription factor a): involved in, IEA
- mycb (MYC proto-oncogene, bHLH transcription factor b): acts upstream of or within, IGI with mib1 PMID:25714926; IGI with angptl1a, angptl2b PMID:25714926; IMP PMID:25714926 | involved in, IEA
- mycla (MYCL proto-oncogene, bHLH transcription factor a): involved in, IEA
- myclb (MYCL proto-oncogene, bHLH transcription factor b): involved in, IEA
- nap1l4a (nucleosome assembly protein 1-like 4a): acts upstream of or within, IMP PMID:24240475
- notch1a (notch receptor 1a): acts upstream of or within, IMP PMID:25230933
- notch1b (notch receptor 1b): acts upstream of or within, IGI with ZFIN:ZDB-MRPHLNO-070614-5, ZFIN:ZDB-MRPHLNO-140808-3 PMID:25230933; IMP PMID:25230933
- npas4l (neuronal PAS domain protein 4 like): acts upstream of or within, IMP PMID:7588049
- prdm12b (PR domain containing 12b): acts upstream of or within, IMP PMID:24240475
- ptger4a (prostaglandin E receptor 4 (subtype EP4) a): acts upstream of or within, IMP PMID:17579056
- rbbp7 (RB binding protein 7, chromatin remodeling factor): acts upstream of or within, IMP PMID:24240475
- setd1ba (SET domain containing 1B, histone lysine methyltransferase a): acts upstream of or within, IMP PMID:24240475
- sirt7 (sirtuin 7): acts upstream of or within, IMP PMID:24240475
- smarcd2 (SWI/SNF related BAF chromatin remodeling complex subunit D2): acts upstream of or within, IMP PMID:24240475
- suv39h1b (SUV39H1 histone lysine methyltransferase b): acts upstream of or within, IMP PMID:24240475
- tet2 (tet methylcytosine dioxygenase 2): acts upstream of or within, IMP PMID:34588613
- tgfb1b (transforming growth factor, beta 1b): acts upstream of or within, IGI with jun PMID:28642593; IGI with g6pc3 PMID:28642593; IMP PMID:28642593
- wnt16 (wingless-type MMTV integration site family, member 16): acts upstream of or within, IMP PMID:25230933

Further genes annotated to more specific terms (29):
- adtrp1 (androgen dependent TFPI regulating protein 1)
- ap2a1 (adaptor related protein complex 2 subunit alpha 1)
- batf (basic leucine zipper ATF-like transcription factor)
- bif1.1 (BMP-inhibitory-factor 1.1)
- bif1.2 (BMP-inhibitory-factor 1.2)
- csf3a (colony stimulating factor 3 (granulocyte) a)
- epas1a (endothelial PAS domain protein 1a)
- eys (EGF-like photoreceptor maintenance factor)
- fev (FEV transcription factor, ETS family member)
- gata2b (GATA binding protein 2b)
- gpr171 (G protein-coupled receptor 171)
- hal (histidine ammonia-lyase)
- ikzf1 (IKAROS family zinc finger 1 (Ikaros))
- irf4a (interferon regulatory factor 4a)
- jag1a (jagged canonical Notch ligand 1a)
- jag2a (jagged canonical Notch ligand 2a)
- lrsam1 (leucine rich repeat and sterile alpha motif containing 1)
- meox1 (mesenchyme homeobox 1)
- nos1 (nitric oxide synthase 1 (neuronal))
- notch2 (notch receptor 2)
- pak1 (p21 protein (Cdc42/Rac)-activated kinase 1)
- pdcd2 (programmed cell death 2)
- pdgfrb (platelet-derived growth factor receptor, beta polypeptide)
- rspo1 (R-spondin 1)
- sf3b1 (splicing factor 3b, subunit 1)
- tgfb3 (transforming growth factor, beta 3)
- tgfbr2b (transforming growth factor beta receptor 2b)
- ufl1 (UFM1-specific ligase 1)
- vcana (versican a)
